Organism: Bos taurus
Source: Gene Ontology annotations
Aspect: molecular function
Evidence codes: IBA biological aspect of ancestor

Genes annotated directly (2):
- UCN2 (urocortin 2): enables, IBA
- UCN3 (urocortin 3): enables, IBA

Further genes annotated to more specific terms (2):
CRH, GNAO1

GO term: corticotropin-releasing hormone receptor binding
Binding to a receptor for corticotropin-releasing hormone (CRH), a polypeptide hormone involved in the stress response. It is released by the hypothalamus and stimulates the release of corticotropin by the anterior pituitary gland.
Identifier: GO:0051429
Synonyms: corticotropin releasing factor receptor binding; corticotropin-releasing factor receptor binding; CRF receptor binding; CRH receptor binding; CRHR binding
Parent terms: is a peptide hormone receptor binding; is a neuropeptide receptor binding
Child terms with annotated genes: corticotropin-releasing hormone receptor 1 binding (2); corticotropin-releasing hormone receptor 2 binding (3)
